Organism: Gallus gallus
Source: miEAA, miRBase Seed family mature

microRNAs (1):
- gga-miR-6577-5p

microRNA set: AUCUUCU
